GO term: cell-cell junction
Species: Canis lupus familiaris
Database: Gene Ontology annotations
Description: A cell junction that forms a connection between two or more cells of an organism; excludes direct cytoplasmic intercellular bridges, such as ring canals in insects.
Identifier: GO:0005911
Synonyms: intercellular junction
Parent terms: is a anchoring junction
Child terms with annotated genes: adherens junction (146); fascia adherens (5); gap junction (30); desmosome (23); paranodal junction (5); filtration diaphragm (3); apical junction complex (118); cell-cell contact zone (40); intercellular canaliculus (4); apical ectoplasmic specialization (1); tight junction (104)
Aspect: cellular component
Evidence codes: IBA biological aspect of ancestor; IDA direct assay; IEA electronic annotation; ISS sequence or structural similarity

Genes annotated directly (12):
- RAPGEF2 (Rap guanine nucleotide exchange factor 2): located in, IDA PMID:10873669
- CASK (calcium/calmodulin dependent serine protein kinase): is active in, IBA | located in, IEA | part of, IEA
- CTNNB1 (catenin beta 1): located in, IDA PMID:10873669; IEA; ISS
- CDH1 (cadherin 1): located in, IDA PMID:22841714
- DNMBP (dynamin binding protein): located in, IEA; ISS
- NPHP1 (nephrocystin 1): located in, ISS
- TRPC4 (transient receptor potential cation channel subfamily C member 4): colocalizes with, IEA
- TJP1 (tight junction protein 1): located in, IDA PMID:10873669
- OCLN (occludin): located in, IDA (part of kidney epithelial cell) PMID:20152177; IEA
- DSG1 (desmoglein 1): colocalizes with, IEA | located in, IEA; ISS
- PKD2 (polycystin 2, transient receptor potential cation channel): colocalizes with, IEA
- ITGA5 (integrin subunit alpha 5): colocalizes with, IEA

Genes annotated directly: located in, IEA (101):
A0A8I3PNW6, AFDN, AHI1, APOLD1, AQP3, ARHGEF6, CADM1, CD2AP, CDH24, CDH4, CDH5, CDHR3, CLDN1, CLDN18, CLDN2, CLDN3, CLDN5, CLIC4, COL13A1, COPS3, CORO1A, CSK, CTNNA1, CXADR, DAG1,
DLG1, DSC2, DSC3, DSG2, DSG3, DSG4, DSP, ECT2, ESAM, F11R, FLRT1, FLRT2, FLRT3, FZD4, GJA1, GJB3, HEG1, IGSF11, IQGAP1, IQGAP3, ITGAL, JAM2, JAM3, JCAD, JUP,
KIRREL3, KIT, KRIT1, LAMA1, LAT, LCK, LCP2, LIMS2, MAP2K2, MAPK15, MRPL17, MYH2, NCK1, NECTIN2, NECTIN3, NGFR, NPHP4, PACSIN2, PARD3, PCDH12, PDXP, PECAM1, PKP2, PKP3, PKP4,
PLEKHA7, PRKCD, PRKCG, PRKCH, PRKCZ, PRKD1, PTK7, PTPRJ, PTPRU, RHO, RPGRIP1L, SDCCAG8, SKAP1, SLC2A2, SPECC1L, SV2A, THEMIS, TMIGD1, USP53, VAV1, VCL, WASF2, WDR1, XIRP2, YAP1,
ZAP70

Genes annotated directly: is active in, IBA | located in, IEA (17):
AMTN, DES, EPB41L3, FRS2, HEPACAM, KIRREL1, KIRREL2, LIMS1, MAGI1, MAGI2, MAGI3, MYADM, NPHS1, PCDH15, PERP, RASIP1, TMEM47

Genes annotated directly: is active in, IBA (12):
- ADGRL3 (adhesion G protein-coupled receptor L3)
- EPB41 (erythrocyte membrane protein band 4.1)
- EPB41L1 (erythrocyte membrane protein band 4.1 like 1)
- EPB41L2 (erythrocyte membrane protein band 4.1 like 2)
- FRMD1 (FERM domain containing 1)
- FRMD6 (FERM domain containing 6)
- LIN7A (lin-7 homolog A, crumbs cell polarity complex component)
- LIN7B (lin-7 homolog B, crumbs cell polarity complex component)
- LIN7C (lin-7 homolog C, crumbs cell polarity complex component)
- MPP3 (MAGUK p55 scaffold protein 3)
- MUSK (muscle associated receptor tyrosine kinase)
- PALS2 (protein associated with LIN7 2, MAGUK p55 family member)

Further genes annotated to more specific terms (240):
A0A8I3MI75, A0A8I3PLU2, A0A8I3PVI5, A0A8I3QB47, ABCB11, ABCB4, ABCC2, ADD1, AHNAK, AJAP1, AJM1, AJUBA, AMOT, AMOTL1, AMOTL2, ANK3, APC, ARHGAP17, ARHGEF2, ARVCF, ASB17, ASH1L, ATP1B1, BAIAP2L2, BMPR2,
C1QTNF5, CADM4, CALB2, CAMSAP3, CCDC85A, CCDC85B, CCDC85C, CCDC88C, CCN3, CDCA3, CDH10, CDH11, CDH12, CDH13, CDH15, CDH16, CDH17, CDH18, CDH19, CDH2, CDH20, CDH22, CDH26, CDH3, CDH6,
CDH7, CDH8, CDH9, CDHR1, CELSR1, CELSR2, CELSR3, CGN, CGNL1, CLDN10, CLDN11, CLDN12, CLDN14, CLDN15, CLDN16, CLDN17, CLDN19, CLDN20, CLDN24, CLDN25, CLDN4, CLDN6, CLDN7, CLDN8, CLDN9,
CLMP, CNOT12, CNTNAP1, CNTNAP2, CRB1, CRB2, CRB3, CTNNA2, CTNNA3, CTNND1, CTNND2, CYTH3, DBN1, EHD4, EPB41L4A, EPB41L4B, EPB41L5, EPCAM, EPHA2, ERBIN, EVPL, EZR, FAT2, FAT4, FBF1,
FERMT2, FGFRL1, FHOD1, FLCN, FRMD4A, FRMD4B, FRMD5, FXYD1, FZD5, GJA10, GJA3, GJA4, GJA5, GJA8, GJA9, GJB1, GJB2, GJB4, GJB5, GJB6, GJB7, GJC1, GJC2, GJC3, GJD2,
GJE1, IGSF21, IGSF5, ILDR1, ILDR2, ITGB1, ITGB6, JAG1, JAML, KAZN, KCNA2, KCNA5, KIFC3, KLHL24, LDB3, LIMD1, LOC102154778, LOC119868825, LOC482919, LOC489647, LRRC1, LRRC7, LSR, LUZP1, MAP3K1,
MARVELD2, MICALL1, MPDZ, MPP4, MPP7, MYH1, MYH9, MYO1E, NDRG1, NECTIN1, NECTIN4, NEXN, NF2, NHERF4, NIBAN2, NOTCH1, NRAP, OCEL1, OPALIN, PALS1, PANX1, PANX2, PANX3, PARD3B, PARD6A,
PARD6B, PARD6G, PATJ, PDCD6IP, PDLIM1, PDLIM2, PDLIM3, PDLIM4, PDLIM5, PGM5, PKP1, PLPP3, PNN, PODXL, POF1B, POPDC1, POPDC2, POPDC3, PPL, PTPN3, PTPN4, PVR, RAB13, RAP2B, RAP2C,
RDX, RHOA, RND1, SAPCD2, SCN1A, SCN5A, SCRIB, SGSM3, SH3BP1, SHROOM1, SHROOM3, SHROOM4, SIPA1L3, SLC31A1, SMAD7, SNAP23, SSX2IP, STARD10, SYMPK, TACSTD2, TAX1BP3, TBCD, TJP2, TJP3, TLN1,
TMEM204, TNK2, TP53BP2, TRAF4, TRPV4, TSPAN33, UBN1, VAMP5, VAPA, VASP, VEZT, WNK4, WTIP, WWTR1, ZYX
